PMC3464294 F4
Homo sapiens, Enrichr library PFOCR Pathways 2023

Study: PMC3464294
Set type: genes read from a pathway figure of a published paper
Resource: https://pfocr.wikipathways.org/

Genes (35):
CAT, CRK, DOCK1, FRAT1, GRB2, HRAS, ILK, LIMK1, LIMK2, LRP5, MAPK1, MAPK12, MAPK3, MDM2, MMP13, MMP7, MTOR, NLK, NUCLEOLIN, PAK1, PLAT, PLAU, PLAUR, PLG, RAC1,
ROCK2, SHE, SMAD2, SMAD3, TAB1, TGFB1, VAV1, VTN, WIF1, XIAP
